Organism: Homo sapiens
Source: DSigDB
Evidence: approved drug, PubChem bioassay activity

Targets (11):
- CYP2C19 (cytochrome P450 family 2 subfamily C member 19): IC50 1.0 uM
- HSD3B1 (hydroxy-delta-5-steroid dehydrogenase, 3 beta- and steroid delta-isomerase 1): Ki 11.0 uM
- SRD5A2 (steroid 5 alpha-reductase 2): IC50 0.00018 uM; IC50 0.002 uM; IC50 0.003 uM; IC50 0.005 uM
- AR (androgen receptor): Ratio Potency (uM) 27.2496 uM; Potency 43.1877 uM; Potency 43.6465 uM; Ratio Potency (uM) 45.3541 uM
- CYP1A2 (cytochrome P450 family 1 subfamily A member 2)
- CYP2D6 (cytochrome P450 family 2 subfamily D member 6 (gene/pseudogene))
- CYP3A4 (cytochrome P450 family 3 subfamily A member 4)
- NFE2L2 (NFE2 like bZIP transcription factor 2): Ratio Potency (uM) 29.847 uM; Potency 53.8738 uM
- CYP2C9 (cytochrome P450 family 2 subfamily C member 9): IC50 2.0 uM
- NR1H4 (nuclear receptor subfamily 1 group H member 4)
- SRD5A1 (steroid 5 alpha-reductase 1): IC50 0.06 uM; Ki 0.15 uM; IC50 0.453 uM; IC50 0.54 uM

Compound: finasteride
